# NADP+ biosynthetic process

Organism: Gallus gallus
Source: Gene Ontology annotations
Aspect: biological process
Evidence codes: IBA biological aspect of ancestor; IEA electronic annotation

The chemical reactions and pathways resulting in the formation of nicotinamide adenine dinucleotide phosphate (NADP+) from NAD+. NADP+ is a coenzyme that interconverts with its reduced form, NADPH, in many redox and biosynthetic reactions.

Genes annotated directly (4):
- NADK (NAD kinase): involved in, IEA; IBA
- NAMPTP1 (nicotinamide phosphoribosyltransferase pseudogene 1): involved in, IEA
- NADK2 (NAD kinase 2, mitochondrial): involved in, IEA
- NMNAT2 (nicotinamide nucleotide adenylyltransferase 2): involved in, IEA

Identifier: GO:0006741
Synonyms: NADP (oxidized) biosynthesis; NADP (oxidized) biosynthetic process; NADP (reduced) biosynthesis; NADP (reduced) biosynthetic process; NADP anabolism; NADP biosynthesis
Parent terms: is a purine nucleotide biosynthetic process; is a NADP+ metabolic process; is a nicotinamide nucleotide biosynthetic process; is a NAD+ metabolic process
